amsacrine
Homo sapiens, DSigDB

Evidence: PubChem bioassay activity

Targets (8):
- CYP1A2 (cytochrome P450 family 1 subfamily A member 2)
- ATXN2 (ataxin 2): Potency 0.3548 uM
- EHMT2 (euchromatic histone lysine methyltransferase 2): Potency 11.9173 uM
- GLS (glutaminase): Potency 1.0 uM
- DRD1 (dopamine receptor D1): Potency 1.122 uM
- ATAD5 (ATPase family AAA domain containing 5): Potency 14.575 uM
- MTOR (mechanistic target of rapamycin kinase): Potency 0.5212 uM; Potency 3.6898 uM
- CBX1 (chromobox 1): Potency 79.4328 uM
